Organism: Mus musculus
Source: MSigDB 2026.2.Mm, Mammalian Phenotype Ontology

Members (29):
- Aldh1a2 (aldehyde dehydrogenase family 1, subfamily A2)
- Bmp5 (bone morphogenetic protein 5)
- Bmp7 (bone morphogenetic protein 7)
- Bmper (BMP-binding endothelial regulator)
- Chrd (chordin)
- Dlx5 (distal-less homeobox 5)
- Dlx6 (distal-less homeobox 6)
- Dsg3 (desmoglein 3)
- Eya1 (EYA transcriptional coactivator and phosphatase 1)
- Fbln1 (fibulin 1)
- Fgfrl1 (fibroblast growth factor receptor-like 1)
- Foxc1 (forkhead box C1)
- Gli3 (GLI-Kruppel family member GLI3)
- Hoxa3 (homeobox A3)
- Hoxa5 (homeobox A5)
- Pax9 (paired box 9)
- Pkd1 (polycystin 1, transient receptor potential channel interacting)
- Rai1 (retinoic acid induced 1)
- Rara (retinoic acid receptor, alpha)
- Rarg (retinoic acid receptor, gamma)
- Rspo2 (R-spondin 2)
- Rxra (retinoid X receptor alpha)
- Sall3 (spalt like transcription factor 3)
- Satb2 (special AT-rich sequence binding protein 2)
- Sox2 (SRY (sex determining region Y)-box 2)
- Sox9 (SRY (sex determining region Y)-box 9)
- Tbx1 (T-box 1)
- Tshz1 (teashirt zinc finger family member 1)
- Zic3 (zinc finger protein of the cerebellum 3)

Set: MP_ABNORMAL_LARYNGEAL_CARTILAGE_MORPHOLOGY
any structural anomaly of the cartilaginous structures that support the larynx
Exact source: MP:0002256
